# water transport (GO:0006833)

Organism: Caenorhabditis elegans
Source: WormEnrichr library Coexpression Predicted GO Biological Process 2018
Set type: genes predicted for the term from their co-expression with genes already linked to it

Genes (68):
mdl-1, vha-20, unc-36, mab-31, pah-1, atgp-1, elt-3, apl-1, acy-3, nhr-3, C55A6.7, unc-115, asd-2, cdkl-1, pat-4, kin-2, fut-8, atf-4, unc-43, ace-1, sup-9, egl-44, jkk-1, sem-4, cbl-1,
lgc-34, F43B10.1, ras-1, nsy-4, vab-3, clip-1, egl-15, ceh-31, catp-5, kin-29, cal-5, sup-10, dpy-31, rtkn-1, jun-1, F26E4.3, lgc-44, C26C6.9, soc-2, cav-2, B0198.3, rfip-1, unc-98, vab-9, mig-6,
C26B9.5, ZK616.1, hlh-30, unc-96, ptb-1, acy-1, lev-1, bre-1, gsa-1, rrc-1, gpa-17, twf-2, unc-14, inpp-1, exc-7, W02B12.1, tag-343, cka-2
